Organism: Homo sapiens
Source: Enrichr library Tabula Sapiens
Set type: marker genes of a cell type
Resource: https://tabula-sapiens-portal.ds.czbiohub.org/

Genes (100):
- AREG (amphiregulin)
- CA1 (carbonic anhydrase 1)
- DEFA3 (defensin alpha 3)
- EEF1A1 (eukaryotic translation elongation factor 1 alpha 1)
- EEF1B2 (eukaryotic translation elongation factor 1 beta 2)
- FAU (FAU ubiquitin like and ribosomal protein S30 fusion)
- FTH1 (ferritin heavy chain 1)
- GAPDH (glyceraldehyde-3-phosphate dehydrogenase)
- H4C3 (H4 clustered histone 3)
- HBB (hemoglobin subunit beta)
- HMGB1 (high mobility group box 1)
- HSP90AA1 (heat shock protein 90 alpha family class A member 1)
- HSP90AB1 (heat shock protein 90 alpha family class B member 1)
- MPO (myeloperoxidase)
- MT-ATP6 (mitochondrially encoded ATP synthase 6)
- MT-CO1 (mitochondrially encoded cytochrome c oxidase I)
- MT-CO2 (mitochondrially encoded cytochrome c oxidase II)
- MT-CO3 (mitochondrially encoded cytochrome c oxidase III)
- MT-CYB (mitochondrially encoded cytochrome b)
- MT-ND1 (mitochondrially encoded NADH dehydrogenase 1)
- MT-ND3 (mitochondrially encoded NADH dehydrogenase 3)
- MT-ND4 (mitochondrially encoded NADH dehydrogenase 4)
- NACA (nascent polypeptide associated complex subunit alpha)
- NPM1 (nucleophosmin 1)
- PRTN3 (proteinase 3)
- PTMA (prothymosin alpha)
- RACK1 (receptor for activated C kinase 1)
- RPL10A (ribosomal protein L10a)
- RPL11 (ribosomal protein L11)
- RPL12 (ribosomal protein L12)
- RPL13A (ribosomal protein L13a)
- RPL14 (ribosomal protein L14)
- RPL15 (ribosomal protein L15)
- RPL18 (ribosomal protein L18)
- RPL18A (ribosomal protein L18a)
- RPL19 (ribosomal protein L19)
- RPL21 (ribosomal protein L21)
- RPL23A (ribosomal protein L23a)
- RPL26 (ribosomal protein L26)
- RPL27 (ribosomal protein L27)
- RPL27A (ribosomal protein L27a)
- RPL28 (ribosomal protein L28)
- RPL29 (ribosomal protein L29)
- RPL3 (ribosomal protein L3)
- RPL30 (ribosomal protein L30)
- RPL31 (ribosomal protein L31)
- RPL32 (ribosomal protein L32)
- RPL34 (ribosomal protein L34)
- RPL35 (ribosomal protein L35)
- RPL35A (ribosomal protein L35a)
- RPL36 (ribosomal protein L36)
- RPL37 (ribosomal protein L37)
- RPL37A (ribosomal protein L37a)
- RPL38 (ribosomal protein L38)
- RPL39 (ribosomal protein L39)
- RPL4 (ribosomal protein L4)
- RPL41 (ribosomal protein L41)
- RPL5 (ribosomal protein L5)
- RPL6 (ribosomal protein L6)
- RPL7 (ribosomal protein L7)
- RPL7A (ribosomal protein L7a)
- RPL8 (ribosomal protein L8)
- RPL9 (ribosomal protein L9)
- RPLP0 (ribosomal protein lateral stalk subunit P0)
- RPLP1 (ribosomal protein lateral stalk subunit P1)
- RPLP2 (ribosomal protein lateral stalk subunit P2)
- RPS11 (ribosomal protein S11)
- RPS13 (ribosomal protein S13)
- RPS14 (ribosomal protein S14)
- RPS15 (ribosomal protein S15)
- RPS15A (ribosomal protein S15a)
- RPS16 (ribosomal protein S16)
- RPS18 (ribosomal protein S18)
- RPS19 (ribosomal protein S19)
- RPS2 (ribosomal protein S2)
- RPS20 (ribosomal protein S20)
- RPS21 (ribosomal protein S21)
- RPS23 (ribosomal protein S23)
- RPS24 (ribosomal protein S24)
- RPS25 (ribosomal protein S25)
- RPS27 (ribosomal protein S27)
- RPS27A (ribosomal protein S27a)
- RPS28 (ribosomal protein S28)
- RPS29 (ribosomal protein S29)
- RPS3 (ribosomal protein S3)
- RPS3A (ribosomal protein S3A)
- RPS4X (ribosomal protein S4 X-linked)
- RPS5 (ribosomal protein S5)
- RPS6 (ribosomal protein S6)
- RPS7 (ribosomal protein S7)
- RPS8 (ribosomal protein S8)
- RPS9 (ribosomal protein S9)
- RPSA (ribosomal protein SA)
- S100A8 (S100 calcium binding protein A8)
- S100A9 (S100 calcium binding protein A9)
- SRGN (serglycin)
- TPT1 (tumor protein, translationally-controlled 1)
- TUBA1B (tubulin alpha 1b)
- UBA52 (ubiquitin A-52 residue ribosomal protein fusion product 1)
- YBX1 (Y-box binding protein 1)

Set: Spleen-hematopoietic Stem Cell
